Organism: Homo sapiens
Source: Harmonizome dataset CCLE Cell Line Gene CNV Profiles
Set type: cell line
Association: gene-cell line associations by copy number variation of gene across cell lines
Measurement: copy number variation by microarray

High copy number (143):
- SLC12A7 (solute carrier family 12 member 7)
- DEF8 (differentially expressed in FDCP 8 homolog)
- PFKP (phosphofructokinase, platelet)
- MDGA2 (MAM domain containing glycosylphosphatidylinositol anchor 2)
- USP15 (ubiquitin specific peptidase 15)
- NBPF11 (NBPF member 11)
- RTRAF (RNA transcription, translation and transport factor)
- MIR548Y (microRNA 548y)
- FRMD6-AS1 (FRMD6 antisense RNA 1)
- MAPK3 (mitogen-activated protein kinase 3)
- GDPD3 (glycerophosphodiester phosphodiesterase domain containing 3)
- YPEL3 (yippee like 3)
- TBX6 (T-box transcription factor 6)
- PPP4C (protein phosphatase 4 catalytic subunit)
- LINC00648 (long independently transcribed non-coding RNA 648)
- ABHD12B (abhydrolase domain containing 12B)
- DMAC2L (distal membrane arm assembly component 2 like)
- PYGL (glycogen phosphorylase L)
- TMX1 (thioredoxin related transmembrane protein 1)
- CDKL1 (cyclin dependent kinase like 1)
- ATL1 (atlastin GTPase 1)
- MAP4K5 (mitogen-activated protein kinase kinase kinase kinase 5)
- SAV1 (salvador family WW domain containing protein 1)
- NIN (ninein)
- TRIM9 (tripartite motif containing 9)
- POLE2 (DNA polymerase epsilon 2, accessory subunit)
- KLHDC1 (kelch domain containing 1)
- ARF6 (ARF GTPase 6)
- VCPKMT (valosin containing protein lysine methyltransferase)
- LINC01599 (long independently transcribed non-coding RNA 1599)
- KLHDC2 (kelch domain containing 2)
- NEMF (nuclear export mediator factor)
- LINC01588 (long independently transcribed non-coding RNA 1588)
- MGAT2 (alpha-1,6-mannosyl-glycoprotein 2-beta-N-acetylglucosaminyltransferase)
- DNAAF2 (dynein axonemal assembly factor 2)
- RPL36AL (ribosomal protein L36a like)
- RPS29 (ribosomal protein S29)
- LRR1 (leucine rich repeat protein 1)
- LINC00640 (long independently transcribed non-coding RNA 640)
- FRMD6 (FERM domain containing 6)
- FRMD6-AS2 (FRMD6 antisense RNA 2)
- L2HGDH (L-2-hydroxyglutarate dehydrogenase)
- SOS2 (SOS Ras/Rho guanine nucleotide exchange factor 2)
- GNG2 (G protein subunit gamma 2)
- POTEG (POTE ankyrin domain family member G)
- AKAP6 (A-kinase anchoring protein 6)
- SLC16A2 (solute carrier family 16 member 2)
- ARHGAP5-AS1 (ARHGAP5 antisense RNA 1 (head to head))
- CCL3L1 (C-C motif chemokine ligand 3 like 1)
- CCL3L3 (C-C motif chemokine ligand 3 like 3)
- CCL4L1 (C-C motif chemokine ligand 4 like 1)
- CCL4L2 (C-C motif chemokine ligand 4 like 2)
- ARHGAP5 (Rho GTPase activating protein 5)
- NPAS3 (neuronal PAS domain protein 3)
- NUBPL (NUBP iron-sulfur cluster assembly factor, mitochondrial)
- FAM86EP (family with sequence similarity 86 member E, pseudogene)
- TPGS2 (tubulin polyglutamylase complex subunit 2)
- INO80C (INO80 complex subunit C)
- ZNF397 (zinc finger protein 397)
- ZSCAN30 (zinc finger and SCAN domain containing 30)
- ZNF24 (zinc finger protein 24)
- ZNF271P (zinc finger protein 271, pseudogene)
- ZNF396 (zinc finger protein 396)
- BOLA2 (bolA family member 2)
- SLX1B-SULT1A4 (SLX1B-SULT1A4 readthrough (NMD candidate))
- BOLA2B (bolA family member 2B)
- SULT1A3 (sulfotransferase family 1A member 3)
- LOC606724 (coronin 1A pseudogene)
- SLX1A-SULT1A3 (SLX1A-SULT1A3 readthrough (NMD candidate))
- SLX1A (structure-specific endonuclease subunit SLX1A)
- SLX1B (structure-specific endonuclease subunit SLX1B)
- SULT1A4 (sulfotransferase family 1A member 4)
- LOC388242
- LOC613038
- CELF4 (CUGBP Elav-like family member 4)
- C18ORF21
- MIR3975 (microRNA 3975)
- FHOD3 (formin homology 2 domain containing 3)
- EGLN3 (egl-9 family hypoxia inducible factor 3)
- KIAA1328 (KIAA1328)
- SLC39A6 (solute carrier family 39 member 6)
- ELP2 (elongator acetyltransferase complex subunit 2)
- SMG1P2 (SMG1 pseudogene 2)
- MIR4318 (microRNA 4318)
- MIR187 (microRNA 187)
- GALNT1 (polypeptide N-acetylgalactosaminyltransferase 1)
- MOCOS (molybdenum cofactor sulfurase)
- SPTSSA (serine palmitoyltransferase small subunit A)
- ZNF133 (zinc finger protein 133)
- IL15 (interleukin 15)
- HLA-A (major histocompatibility complex, class I, A)
- CFL2 (cofilin 2)
- BAZ1A (bromodomain adjacent to zinc finger domain 1A)
- IGBP1P1 (IGBP1 pseudogene 1)
- LINC00645 (long independently transcribed non-coding RNA 645)
- EAPP (E2F associated phosphoprotein)
- PAX9 (paired box 9)
- SNX6 (sorting nexin 6)
- USP38 (ubiquitin specific peptidase 38)
- MIR5586 (microRNA 5586)
- FOXG1 (forkhead box G1)
- PSMA6 (proteasome 20S subunit alpha 6)
- NFKBIA (NFKB inhibitor alpha)
- INSM2 (INSM transcriptional repressor 2)
- FAM177A1 (family with sequence similarity 177 member A1)
- PPP2R3C (protein phosphatase 2 regulatory subunit B''gamma)
- PRORP (protein only RNase P catalytic subunit)
- BRMS1L (BRMS1 like transcriptional repressor)
- PTCSC3 (papillary thyroid carcinoma susceptibility candidate 3)
- RALGAPA1 (Ral GTPase activating protein catalytic subunit alpha 1)
- NKX2-1 (NK2 homeobox 1)
- NKX2-8 (NK2 homeobox 8)
- COCH (cochlin)
- LOC100506071
- OR4F4 (olfactory receptor family 4 subfamily F member 4)
- HCG4B (HLA complex group 4B)
- POTEH (POTE ankyrin domain family member H)
- LINC01551 (long independently transcribed non-coding RNA 1551)
- GUSBP5 (GUSB pseudogene 5)
- RPRD1A (regulation of nuclear pre-mRNA domain containing 1A)
- SMARCA5 (SNF2 related chromatin remodeling ATPase 5)
- MBIP (MAP3K12 binding inhibitory protein 1)
- SFTA3 (surfactant associated 3)
- SCFD1 (sec1 family domain containing 1)
- G2E3 (G2/M-phase specific E3 ubiquitin protein ligase)
- MIR624 (microRNA 624)
- STRN3 (striatin 3)
- AP4S1 (adaptor related protein complex 4 subunit sigma 1)
- HECTD1 (HECT domain E3 ubiquitin protein ligase 1)
- FREM3 (FRAS1 related extracellular matrix 3)
- OR11H1 (olfactory receptor family 11 subfamily H member 1)
- SRP54 (signal recognition particle 54)
- INPP4B (inositol polyphosphate-4-phosphatase type II B)
- DTD2 (D-aminoacyl-tRNA deacylase 2)
- GPR33 (G protein-coupled receptor 33)
- PRKD1 (protein kinase D1)
- HEATR5A (HEAT repeat containing 5A)
- SLC25A21 (solute carrier family 25 member 21)
- HLA-H (major histocompatibility complex, class I, H (pseudogene))
- RIMBP3 (RIMS binding protein 3)
- TMEM191B (transmembrane protein 191B)
- PI4KAP1 (phosphatidylinositol 4-kinase alpha pseudogene 1)
- GAB1 (GRB2 associated binding protein 1)

Low copy number (176):
PTCH2, CHAMP1, PDE3A, USP24, LRBA, WARS2, LRRTM1, AMY2A, MYO16, KEAP1, POU4F2, BOC, RNU6-33P, RNU6-34P, PLAAT3, MAB21L2, KCNH1, LOC340017, TTC29, ATG7, GRIA2, GLRB, NPY2R, PDGFC, PRMT9,
LRRC4C, PLRG1, FGG, FGA, ASIC5, TDO2, GUCY1B1, TMEM184C, ETFDH, C4orf46, PPID, MAP9, MIR4799, LRAT, RBM46, LINC00558, PRSS48, SNORD73A, SFRP2, TLR2, RNF175, EDNRA, TMEM144, MIR3688-2, MIR3688-1,
FGB, FNIP2, RXFP1, TIGD4, GASK1B, EPHA3, XG, RPS3A, PRH1-PRR4, SH3D19, ANXA2P1, MIR3140, SAMD12, MIR4453, MIR4453HG, NAF1, GPC5, MIR548T, FHIP1A, ZFHX3, PLD6, COPS3, MND1, TRIM2, RAPGEF2,
FLCN, MED9, RASD1, TKTL2, TMA16, SLC10A7, GUCY1A1, FHDC1, SPATA31C1, MPRIP, ANP32CP, ATPAF2, MIR33B, SREBF1, SMCR5, OR51B5, TOM1L2, TMEM154, DCHS2, DRG2, ARFIP1, DRC3, TMEM131L, NPY5R, NPY1R,
MAML3, PGA3, CTNNA2, PGA4, FBXW7, FAM218A, NT5M, GID4, TRIM61, ZNF287, ZNF624, MIR1288, UBB, CENPV, MIR578, GK3, MSMO1, PIGL, TRIM60, APELA, SNORD49A, TRPV2, SNORD65, SNORD49B, SNHG29,
KLHL2, LRFN2, TMEM192, LRRC75A, DCLK2, SPMIP2, ZSWIM7, ADORA2B, NCOR1, ARHGAP10, TNFRSF13B, CCDC144A, TTC19, HPF1, NKAIN2, CBR4, RAI1, WASHC2A, TLL1, ANXA10, DDX60, SH3RF1, CPE, FARP1, AADAT,
NR3C2, DDX60L, HSP90AA6P, LOC100506122, NEK1, MFAP3L, FRG2, CLCN3, HMGB2, SCRG1, SAP30, GATB, WNK1, ADAM29, KIAA1217, HAND2, HAND2-AS1, GLRA3, MIR4276, CEP44, SMIM31, FBXO8, HPGD, TENM2, SPATA4,
ASB5

Gene list: DU145
A immortal human prostate gland-derived cell line cell that has the characteristics: Human cell line derived from brain metastasis of prostate carcinoma. TKG0604(Deposited from Tohoku Univ.). (Cell Line Ontology, CLO_0051536)
